# multicellular organismal response to stress

Organism: Bos taurus
Source: Gene Ontology annotations
Aspect: biological process
Evidence codes: IEA electronic annotation

Any process that results in a change in state or activity of a multicellular organism (in terms of movement, secretion, enzyme production, gene expression, etc.) as a result of a stimulus indicating the organism is under stress. The stress is usually, but not necessarily, exogenous (e.g. temperature, humidity, ionizing radiation).

Genes annotated directly (1):
- NOS1 (nitric oxide synthase 1): involved in, IEA

Further genes annotated to more specific terms (22):
A0AAA9SBU1, AKT1, CRH, CRHR1, DEAF1, F1MNY9, HTR1A, LPAR5, MAPK8IP2, MTOR, PRKCG, RET, SCN10A, SCN11A, SCN2A, SLC45A4, TAC1, THBS1, THBS4, TMEM45B, UCN2, UCN3

Identifier: GO:0033555
Parent terms: is a response to stress; is a multicellular organismal process
Child terms with annotated genes: fear response (6); response to pain (13); general adaptation syndrome (4)
